Organism: Gallus gallus
Source: Gene Ontology annotations
Aspect: molecular function
Evidence codes: IEA electronic annotation

Genes annotated directly (2):
- KCNK10: enables, IEA
- KCNK2: enables, IEA

GO term: mechanosensitive potassium channel activity
Enables the transmembrane transfer of a potassium ion by a channel that opens in response to a mechanical stress.
Identifier: GO:0098782
Synonyms: mechanically-gated potassium channel activity
Parent terms: is a potassium channel activity; is a mechanosensitive monoatomic cation channel activity
